cellular response to luteinizing hormone stimulus
Bos taurus, Gene Ontology annotations

Any process that results in a change in state or activity of a cell (in terms of movement, secretion, enzyme production, gene expression, etc.) as a result of a luteinizing hormone stimulus.

Identifier: GO:0071373
Parent terms: is a response to luteinizing hormone; is a cellular response to gonadotropin stimulus; is a cellular response to peptide hormone stimulus
Aspect: biological process
Evidence codes: IEA electronic annotation; ISS sequence or structural similarity

Genes annotated directly (3):
- EDN1 (endothelin 1): involved in, IEA
- EDNRA (endothelin receptor type A): involved in, IEA
- LHCGR (luteinizing hormone/choriogonadotropin receptor): involved in, IEA; ISS
